Transcription factor: lin-11 (Protein lin-11)
Organism: Caenorhabditis elegans
Source: TFLink, small- and large-scale evidence

Targets (638):
aakb-2, abcf-2, acdh-3, acl-3, aco-2, acs-19, acs-4, act-1, act-2, act-3, adr-1, ahcy-1, aip-1, ajm-1, aka-1, akir-1, alg-5, algn-13, algn-6, alh-9, ant-1.1, apa-2, apb-1, aps-2, aps-3,
apt-9, aqp-9, arf-6, arrd-19, arrd-4, asb-2, asd-1, ash-2, atad-3, atg-18, atln-1, atp-1, atp-2, atp-3, attf-3, atx-2, bath-42, bcat-1, bet-2, bmy-1, bra-1, brc-1, btbd-10, cab-1, calf-1,
cap-2, cash-1, cbp-1, ccar-1, ccdc-47, cct-1, cct-6, cct-7, cct-8, cdc-48.1, cdk-11.2, cdk-12, cdk-7, cebp-1, cebp-2, ceclc-5, ced-9, ceh-38, cel-1, cept-2, cgh-1, chaf-2, che-12, chk-1, chmp-7,
cids-2, cJTB-like, clh-5, clpp-1, cls-2, clsp-1, clu-1, cmk-1, cnb-1, cnk-1, cnnm-2, cogc-2, col-38, col-71, copz-1, cox-14, cox-4, cox-5A, cox-5B, cox-6B, cpf-2, cpsf-1, cpt-2, crt-1, csc-1,
ctf-4, cwc-15, cyb-1, cyc-2.1, cyk-3, cyn-3, cyn-4, czw-1, dad-1, daf-15, daf-31, dagl-2, ddp-1, ddx-15, ddx-17, dhhc-14, dhhc-7, dhhc-9, din-1, dld-1, dlk-1, dlst-1, dnj-11, dnj-13, dnj-14,
dnj-19, dnj-28, dnsn-1, dot-1.1, dpm-3, dpy-23, dpy-30, drap-1, drr-2, dvc-1, dyf-11, dylt-2, ears-2, eat-16, ech-2, eef-1A.1, eef-1B.1, eef-1B.2, eef-1G, eef-2, eel-1, egg-5, egl-30, eif-1.A, eif-2D,
eif-3.B, eif-3.C, eif-3.E, ekl-1, ekl-4, elb-1, emb-1, enpl-1, ent-1, ent-2, enu-3.1, erfa-3, exo-1, exp-2, farl-11, fau-1, fbxb-58, fbxb-85, fbxc-23, fib-1, figl-1, fipr-17, fkb-2, fkb-6, FKBP-2,
fkh-8, frg-1, fubl-1, fust-1, gcn-1, gcn-2, gcy-35, gei-6, gen-1, gex-3, glb-25, glit-1, gmn-1, gmps-1, got-1.2, gpap-1, gpc-2, gsp-2, gst-27, gtbp-1, gtf-2F2, gtsf-1, hach-1, haf-3, hat-1,
hcp-6, hex-3, him-17, hinf-1, his-1, his-3, hmg-11, hmgs-1, hpo-18, hrg-1, hrpf-1, hrpk-1, hsp-16.41, hsp-3, hsp-6, hsp-60, hsp-90, hsr-9, hst-6, htz-1, hum-5, icd-2, idhb-1, idhg-1, ifet-1,
iff-2, ift-43, ify-1, ile-2, ima-1, ima-2, imb-3, immt-1, imp-2, imph-1, ins-39, ints-4, ints-5, ire-1, jmjd-1.2, jmjd-4, jtr-1, kbp-4, kel-1, kin-29, klp-18, knl-1, knl-3, krr-1, larp-1,
lem-2, let-504, let-630, lgc-20, lgg-1, lin-11, lin-15B, lin-38, lin-53, lin-54, lin-7, lin-9, lit-1, lpd-2, lpd-7, lsm-1, lsy-13, maa-1, madf-2, malt-1, manf-1, mask-1, math-33, mcd-1, mcm-2,
mcm-7, mcrs-1, mdf-2, mdl-1, mdt-19, mdt-22, mdt-26, mdt-6, mek-5, mel-46, mep-1, met-1, mev-1, mex-1, mfsd-6, micu-1, mig-22, mig-5, misc-1, mlcd-1, mnk-1, mog-4, mppb-1, mpz-5, mrpl-12,
mrpl-28, mrpl-37, mrpl-49, mrps-21, mrps-28, mrps-35, mrps-7, mtcu-2, mtm-5, mtss-1, mut-15, myrf-1, nac-3, nbet-1, ncam-1, ncs-2, ndk-1, nduf-7, nekl-1, nep-26, nfya-1, nhl-2, nhr-255, nhr-47, nhr-6,
nipi-3, nkb-3, nlp-76, nmad-1, nmat-2, nol-56, nol-58, nphp-1, npp-10, npp-14, npp-22, npp-3, npp-8, npp-9, npr-23, nra-2, nrde-2, nsf-1, nspc-17, ntl-11, ntl-2.1, num-1, nuo-1, oaz-1, oga-1,
orc-5, otub-2, pab-1, pafo-1, paqr-2, par-2, par-5, pbs-1, pbs-3, pcf-11, pcmd-1, pde-12, pdhk-2, pdi-2, pdi-3, pdi-6, pdl-1, pfd-1, pgal-1, pghm-1, phb-2, phip-1, piit-1, pkc-1, plk-1,
plrg-1, pola-1, polh-1, pph-4.1, ppm-1.A, ppm-1.G, ppm-1.H, ppm-2, pqn-59, pqn-70, pqn-71, pri-2, pro-3, prp-19, prp-8, prpf-4, prx-19, ptl-1, puf-9, pus-1, rab-11.1, rab-14, rab-18, rab-3, rab-5,
rab-7, rabx-5, rad-51, rae-1, ran-5, rbc-2, rbd-1, rbf-1, rbg-2, rbg-3, rbm-12, rbm-3.1, rbm-3.2, rbm-39, rde-10, rde-4, rfc-4, rga-8, rgef-1, rheb-1, ric-19, rmh-2, rnf-121, rnp-6, rocf-1,
rpa-2, rpb-11, rpl-10a, rpl-11.2, rpl-12, rpl-13, rpl-14, rpl-15, rpl-17, rpl-18, rpl-18A, rpl-19, rpl-21, rpl-22, rpl-23, rpl-24, rpl-28, rpl-29, rpl-3, rpl-30, rpl-32, rpl-34, rpl-35, rpl-35A, rpl-36,
rpl-36A, rpl-37A, rpl-38, rpl-39, rpl-4, rpl-41.2, rpl-5, rpl-6, rpl-7, rpl-7A, rpl-8, rpl-9, rpn-11, rpn-5, rpn-7, rps-10, rps-11, rps-12, rps-14, rps-15, rps-15A, rps-17, rps-18, rps-19, rps-20,
rps-21, rps-23, rps-24, rps-25, rps-26, rps-27, rps-27A, rps-28, rps-29, rps-3, rps-3A, rps-4, rps-7, rps-8, rps-9, rpsa-1, rrf-2, rsl-24D1, rsp-3, rsp-5, rsp-6, rsp-7, rsp-8, rsr-1, rtfo-1,
rund-1, san-1, sas-5, sax-1, sbt-1, scc-1, scc-2, sco-1, scpl-3, sdc-1, sdha-1, sec-15, sec-16A.2, sec-3, sec-61.A, sec-61.B, sec-61.G, serp-1.1, set-16, set-2, set-21, set-26, set-4, sftd-3, sgt-1,
ska-3, smc-4, smgl-2, smu-1, snpc-1.1, snr-3, snr-4, snt-2, snt-4, sop-2, sop-3, sor-3, spat-2, spc-1, spdl-1, spds-1, spe-48, spk-1, sqd-1, sre-23, srh-16, srh-89, sri-5, SRP54, srpa-68,
ssb-1, stt-3, sucl-1, suds-3, supr-1, swp-1, sws-1, swsn-3, syf-2, szy-20, taf-11.1, taf-4, taf-6.2, tag-123, tag-180, tag-280, tag-281, tag-294, tag-340, tap-1, tars-1, tasp-1, tat-6, tba-2, tbb-4,
tbc-14, tctn-1, tent-5, thoc-5, thoc-7, tiar-1, tim-1, tmem-107, tomm-20, top-2, tos-1, trap-1, trap-2, trap-3, tre-1, ttc-7, tub-2, twk-5, ubc-12, ubc-6, ubc-7, ubc-9, ubh-4, ubq-1, ubq-2,
ubql-1, ubr-4, ubr-5, ubxn-2, ubxn-6, ucr-1, ucr-2.2, uev-1, ufd-2, ufd-3, uggt-1, unc-103, unc-16, unc-32, unc-33, unc-36, unc-85, vha-12, vha-13, vhp-1, vig-1, vps-4, vps-60, wapl-1, wdr-20,
wdr-23, wee-1.3, wip-1, wrt-3, wve-1, wwp-1, xbp-1, zen-4, zfp-3, zip-4, zipt-9, znf-207, ztf-7
